Organism: Homo sapiens
Source: Enrichr library PFOCR Pathways 2023
Set type: genes read from a pathway figure of a published paper
Resource: https://pfocr.wikipathways.org/

Genes (16):
IFNAR1 IFNAR2 IFNG IFNGR1 IFNGR2 IL10 IRF9 JAK1 JAK2 MTOR STAT1 STAT2 STAT3 STAT4 TBX21 TYK2

Gene list: PMC3727154 F1
Study: PMC3727154
